Organism: Homo sapiens
Source: Harmonizome dataset GO Cellular Component Annotations 2015
Set type: cellular component

Genes (749):
SMPD1, PACSIN1, GBP2, TCP1, RAB20, SEPTIN6, KDR, TMEM74, ARHGAP30, KNL1, KCNK9, PATE4, HSPA5, NTS, TMEM168, VPS33B, GNA13, PLEKHG5, BMF, DENND4C, UMOD, CTSD, LRBA, HFE, TRAPPC4,
GNAI3, NOTCH1, PLD1, FLG, BDNF, RAN, RAB22A, FSTL3, MYO1C, MYO1E, RAB24, IST1, STX1B, SDCBP, CTTNBP2, SNX3, FURIN, SYBU, CPA3, ACRV1, WIPF1, FASN, ARRB2, CTNNA1, RAB7A,
SLC24A5, AZIN2, AP1G1, COMMD1, FGA, GRIN2B, SEC22B, VAMP8, CADM1, WIPI1, SLC30A7, PPT1, PCSK1N, SH3BP4, CEP131, TM9SF1, YIPF1, DNAJC5, LAMP1, TGFA, RAB3A, NUMB, SNX18, RAB9B, VAMP2,
CTSB, TEX261, BICD2, EMP2, CLTA, AKAP3, ATP6V0A1, BECN1, CANX, PTPN23, RAB11A, SLIRP, MPDZ, ARHGDIB, ARC, CAPZA3, TGOLN2, GBP5, RGS19, CLTC, GCHFR, NAP1L1, ANXA3, DSC2, ANXA2,
FABP9, VANGL2, KLK5, CHGB, AP2A2, CALR, VAMP5, KIF5B, OLFM4, ERBB2, MPO, CAPN11, GRIN2A, KIT, SLC2A4, AXIN2, DPYSL3, AAK1, SNX17, RAB10, GARS1, PIK3C2A, RAB11FIP5, RAC1, RAB27A,
EBAG9, NPPC, GGA2, SLC1A4, ADAM15, GLIPR1L1, SLC1A5, TMED9, RABEP1, SLC30A5, RAB34, KLC1, PRG2, DMXL2, STXBP3, SLC2A1, TXNDC8, AGFG1, RAPGEF2, PACS1, RAB7B, NBR1, STXBP5, HEXB, PCSK9,
SCAMP2, NRP1, HYAL3, SYK, DVL2, VAMP1, HIP1, ABCA1, CLCN7, KIF1B, DRD2, SPACA7, RAB3B, PRF1, MFF, FGFR1, TEPSIN, MAPKAP1, DAB2, NTF3, WASL, NCF4, CRCP, TMED10, RAB3D,
SYTL4, LACRT, FGFR3, PDGFRB, GOLGA2, PROM2, LRP6, CHP1, RAB35, DENND1A, RABAC1, ADAM8, HAX1, SV2B, NPTX1, VTI1B, DENND1C, SPARC, NGF, TBC1D21, CCL2, LRP2, SPX, MYO7A, ARHGDIG,
FLOT2, STXBP1, RAB4B, KLK13, MT3, SLC18A2, MARVELD2, AP3B2, THBS2, ATP6V0A2, ERMAP, GRIN1, SERPINA5, DST, SPHK1, DOC2B, ABCA2, GIPC1, RAB14, YWHAB, GRIA2, RACGAP1, SLC3A2, SYNGR3, CLVS1,
ACRBP, SNX33, HIP1R, FGFR2, GOLIM4, APH1B, DMTN, LCK, SPACA3, STX1A, TMED2, SERHL2, GCH1, CLVS2, MAP1LC3C, TEX22, SYT13, PRSS16, AVP, DYSF, IDUA, MAP1LC3B2, RAB23, ITGB5, HPS4,
SNAPIN, NCF2, GCK, CHIC2, ACSBG1, TYRP1, TOR1A, PTPN1, ABCA3, WASHC1, SERPINF1, GHRHR, SV2C, CLN3, SYPL2, ALS2CL, ATP7B, RPH3A, ACP3, SLC6A17, ATP1A1, LRRK2, DLL1, PHETA2, RAB5A,
CORO1A, SSPN, CAV1, ITGAV, IFT74, RAB3C, AXIN1, TPRG1L, BGN, PSEN1, RAB11FIP4, PHETA1, AP1AR, RGL4, PLA2G1B, IQUB, TSSK1B, AMOTL2, SYTL1, STOM, SYTL3, EHD3, RAB8A, BIN1, APOA1,
ARRDC2, ATP6V1B2, SYT4, ENPEP, COPS5, ANP32E, ATG9A, AMN, CATSPER4, VPS13A, TNK2, SLC40A1, GABARAPL2, HSP90AB1, HTR2A, CTSG, SLC9A6, RAB6A, TMEM198, PCLO, RAB29, ECPAS, CALU, CD63, AVPR1A,
STX2, FGB, AP1G2, SLC39A4, CAV2, RUSC1, STX12, IL1B, ARRB1, STEAP2, SEPTIN5, SCAMP1, FGFR4, ECE1, ANXA11, MREG, GRIA1, BLOC1S5, CXCR4, CUBN, SPESP1, SV2A, HSPD1, TP53INP2, SYNGR1,
ARHGEF2, BCAP31, ANKRD27, MMP14, SLC2A8, VAMP7, SLAMF1, PALM, CAPG, CIMAP3, VIPAS39, VWF, FLOT1, TRAF7, RAB31, HAP1, PDPK1, FGG, SPAG9, EEA1, RAB2A, HCK, GALNT15, SYN3, SYT9,
SRGN, ARFGEF2, TBC1D7, SEMG1, ARAP1, BLOC1S3, HILPDA, CCT6A, GGH, STARD4, FMNL1, USP8, C5AR1, TSKS, PDIA3, PRDX5, SYTL2, ITGA1, NAPSA, MYO1D, HERC3, KLHL12, CTNS, PCSK1, TMEM35A,
PIGT, GGNBP2, DCT, TFF3, SERPINE2, VEZT, NLGN3, SGIP1, MYH11, RINL, TRAPPC8, RAB25, LTF, SNAP23, SLC11A2, TLR7, CD36, MYRIP, SPACA4, HCRT, MYO5A, BICD1, SLC30A8, AMPH, MALL,
DVL1, SYT1, TBXA2R, SYT8, TBC1D25, YWHAZ, LPAR1, TPP1, PDE6D, TF, ZFYVE21, LPAR2, RAB1A, FES, ZP2, POMT1, FFAR4, SYPL1, EPN3, NCS1, OPRL1, SQSTM1, RAB32, NCF1, AZU1,
CNP, HPS1, PDIA6, FOLR1, FCHO2, MYO6, ERG28, PKN1, SCG2, CLCN3, PRDX1, PLA2G2A, YIPF2, CYBA, TRIM36, SERPINB3, ENTPD4, STX4, MME, LRP1, ANXA6, YIPF3, BTK, VAMP3, GRIP1,
PIK3C2B, STX19, SYT17, CRISP3, ANGPTL6, CD207, DAPK2, ATG9B, CTSH, STK26, DYNLT4, STX11, DDC, VGF, MAP1LC3A, MYOF, ATP6V1C1, PMEL, TMEM33, RHCG, PCSK5, PDCD6, TREML1, F11R, VEGFA,
TAOK2, GRM4, SYTL5, ATP6V1E2, STX3, MTMR2, SLC30A3, ADGRF5, FNBP1L, SPACA9, TRH, GABARAP, HSP90AA1, CCT4, VTI1A, ABCA12, STX7, LMBRD1, FYCO1, TYR, CATSPER3, FNBP1, RAB13, TBC1D2, P4HB,
ATP6V1G2, SOCS1, STON2, FAM3C, APP, MLC1, SVOP, CLK3, CALY, SIPA1, SCN8A, HGS, CRHBP, PPIB, ERP29, BRSK1, LGI3, KLK7, UNC93B1, SYT5, RAB5C, NTF4, SYT11, GOPC, BLOC1S6,
NCSTN, PIK3C3, CLTCL1, AMOTL1, CTLA4, ADAM10, AHCY, GAL, LOXL1, MLANA, RAB39A, ARL14, ARSA, RALA, SLC39A2, CHIC1, GKN1, PLD4, RAB12, AIMP1, FCHO1, CXADR, RAB5B, THBS1, YWHAE,
RIN3, SCG5, DAB2IP, ARRDC1, RFFL, AQP2, PTPRN2, RPN1, GANAB, RAB43, ITCH, MARCHF2, PSMC5, SCFD1, KIAA0319L, STXBP2, DLG4, PI4K2A, IGFBP2, PLEKHF2, NTRK1, DENND1B, MAP6D1, RESP18, VPS11,
RAB27B, KCNA1, TRPV2, ITGB3, COMMD7, AP3S1, PLA2G4A, OXT, AMOT, TRPV4, CTSV, PDCD6IP, SND1, AMBRA1, STK31, CDK16, RAB8B, SCYL2, SYN1, MAP1LC3B, CLINT1, CDC42, SFTPD, RAB4A, CAMP,
SEC31A, DUSP16, FGFRL1, APBA1, STX17, OCLN, COPS4, MYOC, PRSS12, ZP1, LMAN2L, ACR, MTSS1, TLR9, HSP90B1, RAB9A, EDN1, ITSN1, SOD1, TBC1D17, SFTPC, CBY2, SNX6, STK16, STX6,
PDIA4, NEU1, SPAST, ARF6, YIPF5, SNCA, SRGAP2, CHGA, UVRAG, NKD2, SNAP91, FNDC3A, ITGB1, RUSC2, SORT1, COL1A1, GPNMB, DPP4, BRCA2, DRD3, OVGP1, ADD2, ZPBP, RAB11B, USP14,
NRSN2, DEFA5, TFRC, ZPBP2, ELANE, CLU, SEMG2, BSG, ATG14, ESD, HSPA8, SKIL, ATP6V0D1, RP2, SPG21, SPAG8, ATP1B3, SH3TC2, SYT7, UQCC1, CNST, YIPF6, RAB6B, TMEM187, TH,
OCRL, HYAL2, NRSN1, CD93, CCDC88A, ATM, IGF2R, TECPR1, PCSK2, MARVELD3, RAPGEF6, C9orf72, TRIM9, SNX9, RAB17, ATP7A, SENP2, SLA2, EXOC3L1, PIKFYVE, TP53INP1, COMMD9, UNC13D, GNAT3, DPP7,
SNCAIP, SYP, COPB1, MIB1, CARTPT, IL33, SPINK5, USP6NL, TSSK2, SPG11, PRDX6, HYAL1, GPR143, RAB38, ASTL, PLAT, CRISPLD2, ECRG4, ZP3, SCGB1A1, TIRAP, POMC, OPTN, ADAMTS1

Gene list: cytoplasmic vesicle
A vesicle formed of membrane or protein, found in the cytoplasm of a cell. (Gene Ontology, GO_0031410)
Link: http://amigo.geneontology.org/amigo/term/GO:0031410
